# L-aspartate transmembrane transport

Organism: Mus musculus
Source: Gene Ontology annotations
Aspect: biological process
Evidence codes: IBA biological aspect of ancestor; IEA electronic annotation; ISO sequence orthology

The directed movement of L-aspartate across a membrane by means of some agent such as a transporter or a pore.

Genes annotated directly (2):
- Slc1a2 (solute carrier family 1 (glial high affinity glutamate transporter), member 2): involved in, IBA
- Slc1a1 (solute carrier family 1 (neuronal/epithelial high affinity glutamate transporter, system Xag), member 1): involved in, IEA; ISO

Genes annotated directly: involved in, IEA (6):
- Slc13a3 (solute carrier family 13 (sodium-dependent dicarboxylate transporter), member 3)
- Slc25a12 (solute carrier family 25 (mitochondrial carrier, Aralar), member 12)
- Slc25a13 (solute carrier family 25 (mitochondrial carrier, adenine nucleotide translocator), member 13)
- Slc25a18 (solute carrier family 25 (mitochondrial carrier), member 18)
- Slc25a22 (solute carrier family 25 (mitochondrial carrier, glutamate), member 22)
- Ucp2 (uncoupling protein 2 (mitochondrial, proton carrier))

Further genes annotated to more specific terms (4):
- Slc1a4 (solute carrier family 1 (glutamate/neutral amino acid transporter), member 4)
- Slc1a5 (solute carrier family 1 (neutral amino acid transporter), member 5)
- Slc1a3 (solute carrier family 1 (glial high affinity glutamate transporter), member 3)
- Slc1a6 (solute carrier family 1 (high affinity aspartate/glutamate transporter), member 6)

Identifier: GO:0070778
Parent terms: is a aspartate transmembrane transport; is a L-alpha-amino acid transmembrane transport
Child terms with annotated genes: L-aspartate import across plasma membrane (6)
